Fusarium oxysporum: curated Gene Ontology annotations
Source: UniProt-GOA
Evidence codes: EXP inferred from experiment; IDA direct assay; ISS sequence or structural similarity; TAS traceable author statement

FAD binding (molecular function, GO:0071949)
- NIA (Nitrate reductase [NADPH]): enables, ISS
- Q8X1D8 (Nitroalkane oxidase): enables, IDA PMID:11867731

NADPH-hemoprotein reductase activity (molecular function, GO:0003958)
- CYP505 (Bifunctional cytochrome P450/NADPH--P450 reductase): enables, EXP PMID:11985584

acyl-CoA dehydrogenase activity (molecular function, GO:0003995)
- Q8X1D8: NOT enables, IDA PMID:11867731

iron ion binding (molecular function, GO:0005506)
- CYP505: enables, ISS

molybdenum ion binding (molecular function, GO:0030151)
- NIA: enables, ISS

nitroalkane oxidase activity (molecular function, GO:0052664)
- Q8X1D8: enables, IDA PMID:11867731

oxidoreductase activity, acting on paired donors, with incorporation or reduction of molecular oxygen, reduced flavin or flavoprotein as one donor, and incorporation of one atom of oxygen (molecular function, GO:0016712)
- CYP505: enables, EXP PMID:11985584

nucleus (cellular component, GO:0005634)
- STUA (Cell pattern formation-associated protein STUA): located in, EXP PMID:15590816

detoxification (biological process, GO:0098754)
- Q8X1D8: involved in, TAS PMID:11867731
